chitin catabolic process
Candidozyma auris, Gene Ontology annotations

The chemical reactions and pathways resulting in the breakdown of chitin, a linear polysaccharide consisting of beta-(1->4)-linked N-acetyl-D-glucosamine residues.

Identifier: GO:0006032
Synonyms: beta-1,4-linked N-acetylglucosamine catabolic process; beta-1,4-linked N-acetylglucosamine catabolism; chitin breakdown; chitin catabolism; chitin degradation
Parent terms: is a aminoglycan catabolic process; is a chitin metabolic process; is a glucosamine-containing compound catabolic process
Aspect: biological process
Evidence codes: IEA electronic annotation

Genes annotated directly (2):
- CJI97_001599: acts upstream of or within, IEA
- CJI97_002816: acts upstream of or within, IEA
